Organism: Homo sapiens
Source: TargetScan Human 7.2
Method: predicted from conserved seed matches in 3' UTRs; 8mer sites are usually the strongest, then 7mer-m8 and 7mer-A1

Predicted targets whose best site is 7mer-a1 (69):
MACROD2 C6orf62 FBXO34 KLF6 ZNF704 THPO DBNDD2 CEBPD ADAT2 ASCL1 RNF44 RCOR1 ETS2 KATNBL1 APBB2 CAMK2N1 H2AX KCNE1 HNRNPH1 CCM2L QTMAN ADNP SAMD12 METTL15 WSCD1
GTF2B FOXD3 CGNL1 KB-1507C5.2 VSNL1 TUBB6 FBXO45 GALNT3 UNC5D SH3KBP1 KATNIP CTDSPL2 SKI SRL CRACDL ZNF827 ADAMTS5 MAPK10 AL589765.1 DNMT3A MEGF11 AC012215.1 ABCG8 SNX18 CACUL1
FASLG SOCS2 CACNG3 CDK13 CCNT2 N4BP2 SOSTDC1 RASSF9 ZNRF2 ALDH5A1 CECR2 PER2 KHDRBS2 HNRNPA3 MEX3A UBE2O ITGB3BP ASB14 UBE2N

Predicted targets whose best site is 7mer-m8 (411):
C1orf21, SP1, TMEM33, MYO1A, ZFP91, KLF7, HERPUD2, KAT5, ALG9, BLOC1S1, SLC7A7, B4GALT5, FBXW7, PALM, MAT2A, OSM, PPARGC1B, CELF1, HCN4, DPYSL3, EMX2, IGF2BP1, WFIKKN2, TPM3, SNAP91,
USP46, SRRD, FBRS, DUSP16, SV2A, BIN1, IP6K1, TNFRSF1B, TTC31, NUS1, ACVR2B, ZNF618, CNOT6L, PTPN9, ARHGEF12, CUL3, RUNX1, PCGF5, RGP1, CLIP2, FNBP4, UGCG, ZFYVE9, CD207, CCDC149,
LPP, RNF150, KIAA0319L, HDAC4, FAM117A, PCDH1, LAMC1, LGALS1, BTG1, CA7, MAP3K12, CAVIN4, HIPK1, DNAJC16, PHACTR4, EYA3, RPL14, RSU1, EDNRA, PLBD2, EHD1, DPF2, SLC35F6, PHF13, CISH,
TP53INP1, TUB, NCOA1, MCAT, HIF1AN, WDTC1, DLGAP2, SPOCK1, ACLY, ACVRL1, PTPN1, C17orf58, PRCD, ZBTB47, CAMK2G, SYNE1, PHC1, UBD, EPC1, WASF1, CIITA, ASB6, ODF1, BAG5, PRELP,
FMNL2, BCL9L, DPM2, CIAO2A, ITGB8, EPOP, VPS13B, SH2D1B, KCNMB4, RGS14, GJA9, SNRK, TBL2, KCNE5, NPAS3, MANEAL, SLC48A1, LTB4R, LIF, TP63, WNT10B, RNF215, THAP1, TCF23, PACRGL,
MYCL, SEMA4F, SLC39A2, HNRNPUL2, ERI2, JARID2, MTF2, SLC9A1, RAPGEF1, CSRNP3, SLC24A4, PRR14L, PLEKHA6, GABBR2, LRRN2, CAMK1G, ALX1, SEC23B, MECP2, WRNIP1, ADAM11, GPR107, ARHGAP26, FBXO41, NHP2,
DPP10, ONECUT1, AP1S1, KAT6A, NBR1, RUBCN, SLC16A2, THRA, TTC9, AGMAT, MMP24, NAA10, MED28, TYRO3, PIP4K2B, CDC14A, RBFOX2, NOP9, NTNG1, FTL, CASP10, MALL, SCYL3, NPNT, AIFM1,
TNFRSF13C, LAS1L, STX4, NXPH3, SLC26A9, PPP1R9A, DPY30, IL6R, MFGE8, RPS9, OLFML2A, TRPM7, WNT1, ZNF740, GARRE1, MON2, POM121C, MEIS2, GATAD2B, SLC2A1, TNFSF15, FOXP1, BRSK2, DAW1, ARHGAP27,
SGSM2, TBC1D16, PDIK1L, NFYA, DOK7, MYCBP, AMMECR1L, ZNF652, PTGIS, MMS19, FMNL3, CHD7, ACVR1B, USP37, NECAP1, ZMYM4, GRM1, ELOVL6, PURB, SCAMP1, EP300, LSG1, TRIM67, LRRC73, PAX6,
EMILIN3, PCNP, EXOC5, GLIPR2, TOM1, KCNH1, FTO, TMEM50B, MMACHC, MPPED1, PAIP2B, PIANP, PDS5A, GMPPB, AC006486.1, QSOX1, TLK2, TP53, HAUS5, RMDN3, MAX, RHOC, TMEM229B, TAGLN, GATM,
ARMC5, NXT2, ARHGAP9, GPR37L1, COPS7B, OTUD7A, MPV17L, STK39, SEPHS1, TMED4, HUNK, PDZD4, MTMR2, PTGS1, CDC6, VPS53, MTHFD2, GFRA1, WDFY3, MAPK8IP3, PLAGL2, RAP2B, CTIF, ITGA10, LRRC1,
CENPB, ENO1, SLC6A17, TET2, STUM, TMEM164, ZFP36L2, CNTROB, ZBTB16, STK26, IKZF4, SNX21, VASH1, INO80E, CASTOR2, RGS3, AC007375.3, MICOS13, RFXANK, PFDN6, GLDN, FAM53C, ZNF106, CAPN1, DDRGK1,
GBA1, PRCP, PPM1L, SFMBT2, GPBP1, JADE2, N4BP3, FBXL13, SATB2, RASL10B, CNP, OLA1, DGKI, CAMTA2, ZNF706, KDM6B, CADM3, FBN2, SEC22A, SORCS1, RPS3, HOMER1, SHISA9, DGKE, NFIB,
TMOD3, CCDC71L, SMAP1, CD72, MECOM, SLC2A12, SEC14L4, KDM3A, HOXA4, CENPV, NFAT5, ICOSLG, RBM15, RAB3C, FSTL1, KCTD10, NOL4L, TMPRSS11A, THSD7A, AIDA, CNOT1, PDAP1, MIER2, UBALD1, CDH5,
ULK2, CPEB1, SMIM12, PALD1, MAPK14, ZNHIT6, NCBP3, FAM89B, TEF, TNRC6B, TIAM1, SLC24A2, TGM6, DUSP13B, TADA2A, RCC2, CCDC152, TGFBR1, GPAT4, AGO1, PNISR, PPP1R15B, SMG7, TTYH3, TCF7L2,
BCL9, F2, SZRD1, CBX6, EDC3, CERK, ETV1, AK2, IL13RA1, IPO7, ORMDL2, KAT6B, SUSD6, MAPK1, WARS2, MED19, FOSL2, CALCR, WAPL, TBC1D2, AMOT, CABP7, IFFO2, ST8SIA4, EPB41L2,
WWC2, PDK3, CSNK1A1, ENSG00000204422, NCMAP, PRDM16, UNC79, USP47, SLC6A1, KHNYN, KAT7

Predicted targets whose best site is 8mer (140):
- A4GNT (alpha-1,4-N-acetylglucosaminyltransferase)
- ACER3 (alkaline ceramidase 3)
- AKT3 (AKT serine/threonine kinase 3)
- ANGEL2 (angel homolog 2)
- ANKHD1-EIF4EBP3 (ANKHD1-EIF4EBP3 readthrough)
- ANKRD13A (ankyrin repeat domain 13A)
- ANKRD52 (ankyrin repeat domain 52)
- ARHGAP19-SLIT1 (ARHGAP19-SLIT1 readthrough (NMD candidate))
- ARHGEF26 (Rho guanine nucleotide exchange factor 26)
- ARPC5 (actin related protein 2/3 complex subunit 5)
- ARRB1 (arrestin beta 1)
- ATOH1 (atonal bHLH transcription factor 1)
- ATP8A1 (ATPase phospholipid transporting 8A1)
- BATF3 (basic leucine zipper ATF-like transcription factor 3)
- BRWD3 (bromodomain and WD repeat domain containing 3)
- C5orf24 (chromosome 5 open reading frame 24)
- CADM1 (cell adhesion molecule 1)
- CARMIL1 (capping protein regulator and myosin 1 linker 1)
- CATSPERG (catsper channel auxiliary subunit gamma)
- CAV3 (caveolin 3)
- CBL (Cbl proto-oncogene)
- CCDC47 (coiled-coil domain containing 47)
- CCN1 (cellular communication network factor 1)
- CCNJL (cyclin J like)
- CDX2 (caudal type homeobox 2)
- CFAP36 (cilia and flagella associated protein 36)
- CHD9 (chromodomain helicase DNA binding protein 9)
- CLIC4 (CLIC family member 4)
- CLPB (ClpB family mitochondrial disaggregase)
- CNKSR2 (connector enhancer of kinase suppressor of Ras 2)
- CREB1 (cAMP responsive element binding protein 1)
- CSF1R (colony stimulating factor 1 receptor)
- CYRIB (CYFIP related Rac1 interactor B)
- CYTH3 (cytohesin 3)
- DDIT4 (DNA damage inducible transcript 4)
- DEUP1 (deuterosome assembly protein 1)
- DNAJB5 (DnaJ heat shock protein family (Hsp40) member B5)
- DNAJC27 (DnaJ heat shock protein family (Hsp40) member C27)
- DNM3 (dynamin 3)
- EIF4EBP2 (eukaryotic translation initiation factor 4E binding protein 2)
- EIF4EBP3 (eukaryotic translation initiation factor 4E binding protein 3)
- ERBB3 (erb-b2 receptor tyrosine kinase 3)
- ERBB4 (erb-b2 receptor tyrosine kinase 4)
- ESR1 (estrogen receptor 1)
- EZH1 (enhancer of zeste 1 polycomb repressive complex 2 subunit)
- FBXL19 (F-box and leucine rich repeat protein 19)
- FBXO46 (F-box protein 46)
- FEM1B (fem-1 homolog B)
- FRAT2 (FRAT regulator of Wnt signaling pathway 2)
- FUT9 (fucosyltransferase 9)
- FZD8 (frizzled class receptor 8)
- GHRHR (growth hormone releasing hormone receptor)
- GPR161 (G protein-coupled receptor 161)
- GRM5 (glutamate metabotropic receptor 5)
- H3-3B (H3.3 histone B)
- H3-5 (H3.5 histone)
- IL17RD (interleukin 17 receptor D)
- IL31 (interleukin 31)
- IRF5 (interferon regulatory factor 5)
- KCNK10 (potassium two pore domain channel subfamily K member 10)
- KCNK12 (potassium two pore domain channel subfamily K member 12)
- KIAA0040 (KIAA0040)
- KIRREL3 (kirre like nephrin family adhesion molecule 3)
- KMT2A (lysine methyltransferase 2A)
- LIN7C (lin-7 cell polarity scaffold C)
- LRCH1 (leucine rich repeats and calponin homology domain containing 1)
- LRMDA (leucine rich melanocyte differentiation associated)
- LRRC40 (leucine rich repeat containing 40)
- LZIC (leucine zipper and CTNNBIP1 domain containing)
- MAGI2 (membrane associated guanylate kinase, WW and PDZ domain containing 2)
- MOCS1 (molybdenum cofactor synthesis 1)
- MPZL3 (myelin protein zero like 3)
- MR1 (major histocompatibility complex, class I-related)
- MSL2 (MSL complex subunit 2)
- MTDH (metadherin)
- MTHFR (methylenetetrahydrofolate reductase)
- MXD1 (MAX dimerization protein 1)
- MYO9A (myosin IXA)
- NAA20 (N-alpha-acetyltransferase 20, NatB catalytic subunit)
- NET1 (neuroepithelial cell transforming 1)
- NR3C1 (nuclear receptor subfamily 3 group C member 1)
- NRAS (NRAS proto-oncogene, GTPase)
- NTRK2 (neurotrophic receptor tyrosine kinase 2)
- NUDT4 (nudix hydrolase 4)
- NYAP2 (neuronal tyrosine-phosphorylated phosphoinositide-3-kinase adaptor 2)
- OGN (osteoglycin)
- PADI2 (peptidyl arginine deiminase 2)
- PAFAH1B2 (platelet activating factor acetylhydrolase 1b catalytic subunit 2)
- PDE5A (phosphodiesterase 5A)
- PDSS1 (decaprenyl diphosphate synthase subunit 1)
- PER1 (period circadian regulator 1)
- PHEX (phosphate regulating endopeptidase X-linked)
- PHF12 (PHD finger protein 12)
- PHF8 (PHD finger protein 8)
- PLCXD3 (phosphatidylinositol specific phospholipase C X domain containing 3)
- POGK (pogo transposable element derived with KRAB domain)
- PPM1K (protein phosphatase, Mg2+/Mn2+ dependent 1K)
- PRKAR2A (protein kinase cAMP-dependent type II regulatory subunit alpha)
- PROX1 (prospero homeobox 1)
- PRPF38A (pre-mRNA processing factor 38A)
- PTEN (phosphatase and tensin homolog)
- PWWP3B (PWWP domain containing 3B)
- RAB5B (RAB5B, member RAS oncogene family)
- RAPGEFL1 (Rap guanine nucleotide exchange factor like 1)
- RGS2 (regulator of G protein signaling 2)
- RIC8B (RIC8 guanine nucleotide exchange factor B)
- RIMS4 (regulating synaptic membrane exocytosis 4)
- RPH3AL (rabphilin 3A like (without C2 domains))
- RPL36A-HNRNPH2 (RPL36A-HNRNPH2 readthrough)
- RSBN1 (round spermatid basic protein 1)
- SACK1F (scaffolding CK1 anchoring protein F)
- SH3PXD2A (SH3 and PX domains 2A)
- SIRT1 (sirtuin 1)
- SLC16A14 (solute carrier family 16 member 14)
- SLC35E4 (solute carrier family 35 member E4)
- SLC7A2 (solute carrier family 7 member 2)
- SMLR1 (small leucine rich protein 1)
- SNAI1 (snail family transcriptional repressor 1)
- SPTLC2 (serine palmitoyltransferase long chain base subunit 2)
- SRCAP (Snf2 related CREBBP activator protein)
- SRSF10 (serine and arginine rich splicing factor 10)
- STAG2 (STAG2 cohesin complex component)
- STOX2 (storkhead box 2)
- STYX (serine/threonine/tyrosine interacting protein)
- TACR3 (tachykinin receptor 3)
- TBC1D12 (TBC1 domain family member 12)
- TESK2 (testis associated actin remodelling kinase 2)
- TNKS2 (tankyrase 2)
- TRIB2 (tribbles pseudokinase 2)
- TRUB1 (TruB pseudouridine synthase family member 1)
- UNK (unk zinc finger)
- USP8 (ubiquitin specific peptidase 8)
- VASP (vasodilator stimulated phosphoprotein)
- VEZF1 (vascular endothelial zinc finger 1)
- WDR82 (WD repeat domain 82)
- YWHAZ (tyrosine 3-monooxygenase/tryptophan 5-monooxygenase activation protein zeta)
- ZBTB39 (zinc finger and BTB domain containing 39)
- ZCCHC14 (zinc finger CCHC-type containing 14)
- ZDHHC16 (zDHHC palmitoyltransferase 16)
- ZNF609 (zinc finger protein 609)

microRNA family: miR-22-3p
